Pad3 neuroblast
Drosophila melanogaster, Alliance of Genome Resources curated wild-type expression

Neuroblast 3 of the dorsal anterior protocerebrum.

Identifier: FBbt:00005844
Parent terms: is a dorsal anterior protocerebral neuroblast

Genes expressed here (1):
- tll (tailless): (embryonic stage 10, in situ reporter) PMID:12835380; (embryonic stage 11, in situ reporter) PMID:12835380
